# ZNF843 (zinc finger protein 843)

Organism: Homo sapiens
Source: GTRD 20.06
Method: at least one ChIP-seq meta-cluster of the factor in the promoter, -1000 to +100 bp from the transcription start site

Bound genes (1002):
PIM1 FAM168A ENSG00000270604 NRIP3-DT EDC4 NOP16 FHL1 USP3 CSRP2 ENSG00000233806 EXTL3 LINC02846 ANP32B DNAI4 DDX10 ENSG00000261514 NRP1 ENSG00000278144 SNHG17 MTF2 PARN TCF4 SNRPF AC010327.5 VLDLR-AS1
MTG1 ZNF529-AS1 GAPDH GRID1-AS2 ENSG00000235647 JMJD4 TXLNB IQCH-AS1 REV1 GALNTL5 TBL1X THAP8 MIR4727 DCPH1 AP2S1 HNRNPF YTHDF1 NDUFS3 LMF1 MLEC AC008154.2 MPND ADGRL2 YWHAZ AL357033.3
BRWD3 TPM1 HOXC5 CNIH3-AS2 HNRNPAB AK4 ENSG00000228737 HNRNPA0 TRUB1 HEXA ELAPOR2 LINC01116 SMG7-AS1 GRK4 ATP9B LOC101928782 TBC1D5 AC092675.1 PAX6 ENSG00000252139 CCDC59 UCHL5 ERAP1 FAM227B CELF4
HEPHL1 ELP3 DVL2 SELENBP1 RGS12 SMAD4 COA1 AC009163.7 MYOM2 ENSG00000139323 SNAP47 STX6 ENSG00000262660 WDR25 HOXA9 ENSG00000272562 IDI1 ENSG00000272894 MEGF8 WTAP HTR3B NFE2L2 TRIAP1 MCC TM7SF3
ENSG00000265916 MTERF4 PAQR8 MIR4512 WWTR1 ARHGEF12 DRG2 Y_RNA STAG3L3 CAV1 HLA-DMA AC108142.1 INO80C THAP3 ENSG00000255835 MIR194-1 AP1G1 AC087521.3 MYG1 DLC1 MTUS1 RPL27 MCTP1 ARID1A CEROX1
FOXJ3 ZMIZ1-AS1 MTHFR BLOC1S1 TLE3 MYO5C C6orf136 KCNK1 MPP1 HOXB-AS3 NME1-NME2 GTF2H3 RNF43 AL592431.1 TNRC6A N4BP1 AL162464.1 RNF217 PRDM6-AS1 CEBPG TSHZ2 BDP1 KCTD21 MS4A8 LINC00240
ABHD2 PAF1 ZKSCAN3 CDKN1C USP30 AC090181.2 ENSG00000278863 PLPP5 TBC1D4 CLPTM1 MAGI2 ZNF674 LUC7L3 USE1 PDE8A CCDC192 NME1 GPNMB CEBPA-DT LINC02609 GNG12-AS1 MXI1 STAP2 PXN TOR1A
CALM2 ENSG00000235494 GLA GOLM2 GTF2H1 RAD51-AS1 LINC01780 GABBR1 INTS14 MDM2 ZNF503 RCN1 ENSG00000277602 SCAT2 ATXN2L SH2B3 VPS51 STX8 MVK NOSIP CLIC4 PKM CSNK1D ATOH1 ENC1
LOC105375635 PARP6 SEPTIN7P13 ARID2 RALGDS SMARCD2 KBTBD4 LTAP1 RNU6-1109P SCARNA2 ODAD2 DNAJC25-GNG10 ENSG00000225760 SAMD4B ASAH1 SLC9A1 MED23 NEURL4 DNAAF19 STRA6 CHD2 GAS1 MIR615 NDC1 GABARAP
IPO9-AS1 CCNG2 OCIAD1 AC099554.1 MET TGFBI RN7SL446P PCGF3 COG1 LINC00680 PYCR2 OGDH SF3A3 LINC01275 ZNF461 SMIM13 LOC127814295 CREB3L2-AS1 NUS1 CLN8 NR2F1 DNM1L MRTFB AJ003147.2 NCAM1
KIAA2013 KANSL2 STAT6 FNTA TEFM ENSG00000223745 FCHSD2 EFCAB7 AC004803.1 CLASRP SLC8A2 SSBP1 ENSG00000275011 CACYBP ENSG00000188002 TIGD1 TRAF3IP2-AS1 COPS7A LMTK2 DDX46 AC022509.4 WDR37 TMEM260 RBM28 PGS1
NCBP2AS2 LOC124903031 DYNC2I2 LINC02709 SERTAD4 DNAJC9-AS1 RPL26L1-AS1 PCDH7 ENSG00000236643 MOB4 EPCIP-AS1 SREBF1 CREM RBBP5 METTL25 PAWR ASXL3 RAB2A CDC14A PRKG1 ELFN1-AS1 AC025437.3 CZIB DGLUCY HOXA3
FGD4 FZD1 TXNDC11 ALG10 ADAT2 CTSA ENSG00000271040 LSM5 TSC22D4 ADD3 OTULIN ATP6V0D1 EFCAB14 MYL6 CCN1 FZD2 ENSG00000228624 CHFR LZIC PTBP1 ENSG00000260729 CNOT6 BZW1 YJU2B CGA
PPM1H EFNA5 TFAP2A SPINT2 KCNK5 CLPB VPS33A CLN3 EYA1 LINC01547 GSTO1 PHC2 AOPEP LOC392266 ENSG00000274864 POC1B-GALNT4 HP1BP3 WDR47 PAFAH2 HSP90AA1 PPP5D1P ATAD3A RPL26L1 TASOR B4GAT1
UBE2S AKAP2 CDKN1B SLC44A1 PEX3 BBX DPP9 TNC SMG8 DECR2 WEE2-AS1 AAGAB NUP133 BRPF1 SPNS1 HOXA5 CCBE1 LINC01010 ATXN7L1 ENSG00000253227 HIVEP3 ENSG00000249293 MAP3K7 MPP7 NEAT1
MAGOHB ANK1 PPP2R5C SPOP GNAL EIF4E2 ENSG00000258311 ATP1A1 CFAP206 ENSG00000272645 DR1 NFIA FLNA SLC24A1 ISY1-RAB43 H3-3A AC124276.1 DUT LINC02044 DNAJC25 POLR2J3-UPK3BL2 TMEM79 STMND1 TENM3 CYP4X1
VAV3 GPR85 NR2F2 LAMP1 KCNB1 CDIP1 HARS1 SLBP ENSG00000253552 EIF2D RFTN1 CLASP2 MTND2P17 GTF2IP12 SLC18A1 ZNF839 GFRA3 ALKBH3 ENSG00000267642 ZNF555 NSUN2 S100PBP AC013565.3 DOC2A PEPD
NCOR2 EMX2OS RPL37 ERBB3 SRD5A1 AC008507.2 DPP8 DPY19L2P2 ZBTB45 GARNL3 ADAP2 VTA1 KRT13 SRFBP1 LRRC36 AC105389.1 SLC25A16 ENSG00000259348 C15orf61 ACTR8 STAT3 CEBPA PMAIP1 DGAT2 EFNA1
RAB5A SKAP1 MYL12A UBAP2L SART3 EPRS1 IGF1R ENSG00000274396 IGF2BP3 MAPK6 DNAJC18 RAD51 SNRPF-DT CZIB-DT DNAJB6 AP005329.3 LMNB1 MIER1 DYNC1I2 ZEB2 ECH1 USP35 STX18 CALM3 NR1H2
CACNB3 COX5A PRRG2 RPS17P6 ZCCHC24 VGLL4 GLI3 PSMD12 ENSG00000259843 SLC35F1 ISY1 ILF3 AC109597.2 KPTN ERLIN2 ATP11C JPX AC113398.2 GBA1 ATP6V0D1-DT SUDS3 ENSG00000259285 ENSG00000144455 HPS5 PPFIBP1
FAM66B MECOM FTO RNU6-920P MTND3P13 ENSG00000278963 GUSBP2 TMEM242 RPS26 SNCAIP-AS3 LINC02831 SSU72 DTNA CCDC8 CCDC159 ENSG00000249898 ETV5 PAXBP1 EFHB TMEM255A TLE4 ICA1L INO80B ZNF217 ENSG00000240875
ALDH1A2 ETV2 SMG9 DISC1 GGPS1 ZC3H6 PARK7 HEXIM1 AC016773.1 PTPN2 LINC01091 ENSG00000267001 INO80B-WBP1 NET1 UTP4 CLCN6 AL359915.1 CHCT1 AIG1 ENSG00000261067 UNC13B ENSG00000267322 CUEDC2 PRSS23 ENSG00000236164
GTPBP3 ATG7 INSM1 ALG1 HINT3 CHN1 ZFP1 TCP11L2 MARCHF8 MYL6B-AS1 ENSG00000215154 HOXB3 KBTBD11-OT1 B4GAT1-DT RGS16 SEMA6A CASC3 ASB5 ENSG00000276771 FANCA KLHL32 HARS2 XTBD1 ENSG00000267140 C19orf47
ENSG00000231409 ENSG00000272523 ENSG00000224032 RCOR1 PDZRN3 CABLES2 ENSG00000256861 PCCB ENSG00000277496 NREP ENSG00000249112 AC073283.2 RGMB-AS1 RNF150 LOC105373496 TRDMT1 ASCC1 CDC73 AL512791.1 EPB41 IGFLR1 RERE ACAP3 EMX2 ENSG00000277752
ENSG00000257725 NTMT1 KCTD19 FRMD6 FAM228B PPFIA3 PNRC1 DDX55 MRPL34 PPCDC REXO4 HOXC4 NKIRAS1 ENSG00000277694 NAV2-AS4 SATB1 ENSG00000224647 ENSG00000226580 TBL3 TSKU-AS1 VDAC2 SLC39A3 NECAP2 MAP1LC3B MRPL1
RAB40C DST KIAA0319 INTS12 TIPARP ZNF77 DGAT2-DT AC139530.1 RPS13 KLRK1-AS1 RANBP3L SSU72-AS1 CCT6B LOC105372703 ASB2 AMACR WDFY3 HOOK2 RNU7-27P ENSG00000236617 AL049648.1 MTND4LP24 CYTH1 DPY19L3 MED29
ENSG00000276784 CAPNS1 HSPA1B HOTAIRM1 OTULIN-DT TLE2 AC093503.1 NMNAT1 AL356289.1 ZNF212 PRPF18 HOXA-AS3 MACIR PDCD7 OSBPL8 ENSG00000228242 SRCAP JAGN1 NCBP2 CDKN2C TRIM39 CAMK2N1 AC022146.2 HOXB9 NUDT18
YARS1 ZNF274 ASH2L SSBP2 COQ10A DPY19L3-DT ZNF503-AS2 PRECSIT RESF1 ATG5 TOB2 LOC105373888 AC104695.4 BHLHE22-AS1 S100A2 ARHGAP26 C1orf21 ENSG00000224407 SEC13 NCOA7 WDR62 LINC01778 MAP3K5 GNB2 AL033381.1
ATF3 SETD1A ENSG00000229582 AC104777.1 SKIDA1 RPL15 AMPH EIF2B1 BACH2 HOXD11 ENSG00000261832 PBX3 AC004241.4 ZNF608 CCAR2 KRT19P2 AL161937.1 LIMA1 GDE1 KLHDC10 RO60 CDC42EP4 CROCCP3 IQCH SIX1
RPS6KA5 VWA8 AL356488.2 NAGPA AC080013.3 MAGI2-AS3 SGCE ALKBH3-AS1 ENSG00000177822 LRP6 NUF2 RGS5 CTNNB1 LBX1-AS1 NOP14 ENSG00000226133 RRAS PPP1R16A GSTCD HOXB5 RPS15 GATC ISLR2 STX18-AS1 TAGLN2
SNORA13 ILF3-DT PLK3 ENSG00000259349 CASTOR3P PPP1CC SLC25A37 MYO3A AC124067.1 HEATR3 MXD3 ENSG00000255966 BRD2 RAD52 TSKU KCNIP2 REV3L MIR1273C MIR4530 G6PC3 CAPZA2 SCARNA17 LINC01411 SCARB1 AC079305.1
RPS27 PDE4A SYNCRIP ENSG00000255568 RNU6-1039P SAYSD1 BMS1 ARHGEF7 MMAB PRKCI MRPS15 POLR3E AC124067.2 PBX1-AS1 MRPS31 CLDN7 LAMA4 BRWD1 TTI2 E2F2 ENSG00000251011 SCN1B ENSG00000246250 PLD3 FNTB
NFIB SERTAD3 ACAT2 TCF3 GPATCH3 TMEM248 CCDC136 PRDM6 NUAK1 SOD2 USP32 LRRC37A5P LINC02614 HOXB8 COL17A1 NME5 HOXA10 ENSG00000231441 PEG10 RDUR MED14 CNIH3 MIB2 RBBP7 LINC01144
MED13L MAPK6-DT ANO8 CASZ1 MAPK4 SMAD1 SNAPC5 SF3B6 ARHGAP28 SLC25A53 NXN CFDP1 MTRFR PEX39 MPHOSPH9 LOC646012 ESPL1 WASHC2A ITGA7 MIR6768 RFC1 PUSL1 AC068418.1 ENSG00000236056 ENSG00000249069
ARHGEF1 CABLES1 ENSG00000249776 AC011445.2 ARF6 HCFC1R1 DTWD1 HUS1 DUSP6 AP003174.1 ECI1 HNRNPH2 ERC1 ZBTB20 LRP1B BAX ATP6V1H SIAH1 MALAT1 ZNF827 METAP2 FAM21EP POLD1 LRRC59 ARID4B
SEMA6D BCKDK CACUL1 TIPIN XPOT PRKAR1A ENSG00000245281 AC142472.1 ELSPBP1 ETV4 SMG7 CENPU SLC30A10 WDFY3-AS2 NEURL2 CIC ENSG00000233246 HDAC2 ENSG00000274430 FNDC3B TLE6 BCL9 HBP1 ZNF771 CWC25
PDXK ZIC2 AC145285.3 NBPF19 LINC00886 ACTBL2 HEXA-AS1 EFTUD2 GOLGA3 AC135048.3 MCOLN3 ARHGAP24 ARHGAP15 ANKDD1B WNT5A SCDAL AURKAIP1 EFHC1 MAGI1 NR2F1-AS1 LINC00705 PIK3R3 GNGT1 SECISBP2L DDX41
SMG1P3 CACNB4 NIPSNAP2 ENSG00000245904 ENSG00000283352 LINC02756 NCAM1-AS2 ADPRS AC034102.3 SCAPER CFAP74 ENSG00000254929 APPBP2 KRT18P12 H4C8 C1orf21-DT METTL9 ENPP3 FAN1 THOC6 RPP21 CCNE1 BPTF LMNB1-DT PTPRG
DZIP1L LINC02901 ENSG00000245958 PGAP1 AL049651.2 RPS19 FAM187A RPS3A SLC11A2 ZNF674-AS1 TGILR LY6K ANKRD10 ZNF529 FAT3 LURAP1L-AS1 SOX8 ENSG00000268061 MRPL12 DYNC1I1 RMND1 SLX9 ARNT LGI4 SNX10-AS1
ITGB3BP SMG5 C2CD5 SMAP2 AGPAT5 FERMT2 AL645941.1 MTARC1 FBXO31 ACAA2 AC124067.4 BCAN-AS2 CHTF8 EPHA4 YBX3 ENSG00000223635 ENSG00000273269 GMNN ENSG00000262322 PRUNE2 PAFAH1B3 LTBP1 DCAF8-DT FRMD4B CASC18
PRDX1 DACH1
